Organism: Homo sapiens
Source: DISEASES (Jensen lab), knowledge channel; confidence from 1 to 5

Genes annotated directly (3):
- SAA1 (serum amyloid A1): confidence 3, AmyCo
- SAA2 (serum amyloid A2): confidence 3, AmyCo
- BTK (Bruton tyrosine kinase): confidence 5, MedlinePlus

Term: ICD10:D80
